FAT1 (Homo sapiens): relations recorded in curated interaction databases

FAT1 interacts with AIRE (BioGRID) [PMID 23443559]; BAP1 (BioGRID) [PMID 34591877]; BRINP3 (IntAct/BioGRID) [PMID 28514442, 33961781]; C2CD4B (BioGRID) [PMID 33961781]; CALR3 (BioGRID) [PMID 26186194]; CBX1 (IntAct) [PMID 21888893]; CCDC6 (BioGRID) [PMID 32062451]; CCL26 (BioGRID) [PMID 33961781]; CD160 (BioGRID) [PMID 33961781]; CD96 (BioGRID) [PMID 26186194]; CDC42 (BioGRID) [PMID 31871319]; CEACAM8 (BioGRID) [PMID 33961781]; CFTR (IntAct) [PMID 17110338]; CLK1 (BioGRID) [PMID 26167880]; CMA1 (BioGRID) [PMID 33961781]; CUL3 (BioGRID) [PMID 35563538]; DCANP1 (BioGRID) [PMID 33961781]; DEFB135 (BioGRID) [PMID 33961781]; DISC1 (IntAct) [PMID 29961565]; DKKL1 (IntAct/BioGRID) [PMID 28514442, 33961781]; DNASE2B (BioGRID) [PMID 26186194]; DTX4 (BioGRID) [PMID 33961781]; ELK1 (IntAct/BioGRID) [PMID 31980649]; ENAH (IntAct/HPRD) [PMID 15148305, 16979624]; EZH2 (IntAct/BioGRID) [PMID 26496610].
FAT1 interacts with FGF3 (BioGRID) [PMID 33961781]; GML (IntAct/BioGRID) [PMID 28514442, 33961781]; GNB2 (BioGRID) [PMID 37689310]; GPHA2 (BioGRID) [PMID 26186194]; GRB10 (IntAct/BioGRID) [PMID 31980649]; GRB7 (BioGRID) [PMID 34718347]; HDAC6 (BioGRID) [PMID 19033385]; HIF1A (BioGRID) [PMID 27320910]; HOMER1 (IntAct/HPRD) [PMID 16979624]; HOMER3 (IntAct/HPRD) [PMID 16979624]; HYOU1 (BioGRID) [PMID 33961781]; IFNE (IntAct/BioGRID) [PMID 28514442, 33961781]; IGLL1 (BioGRID) [PMID 28129444]; IL17F (BioGRID) [PMID 33961781]; ILK (IntAct/BioGRID) [PMID 25852190]; INSR (IntAct/BioGRID) [PMID 35384245]; KLK11 (BioGRID) [PMID 26186194]; LAG3 (BioGRID) [PMID 33961781]; LIPH (BioGRID) [PMID 26186194, 33961781]; LLCFC1 (BioGRID) [PMID 33961781]; LYPD4 (BioGRID) [PMID 33961781]; MAD2L1 (BioGRID) [PMID 25422469]; MAP2K1 (IntAct/BioGRID) [PMID 31980649]; MAP2K3 (IntAct/BioGRID) [PMID 31980649]; MAPK8IP1 (IntAct) [PMID 16979624].
FAT1 interacts with MET (IntAct/BioGRID) [PMID 35384245]; MT-ND1 (BioGRID) [PMID 28129444]; NIPSNAP1 (IntAct/BioGRID) [PMID 26496610]; NOS2 (BioGRID) [PMID 23438482]; NOXA1 (BioGRID) [PMID 28129444]; NRAS (BioGRID) [PMID 30639242]; NUB1 (BioGRID) [PMID 22347407]; NXPH2 (IntAct/BioGRID) [PMID 26186194, 28514442, 33961781]; PCM1 (BioGRID) [PMID 32062451]; PDGFB (IntAct/BioGRID) [PMID 28514442, 33961781]; PLEKHM2 (IntAct) [PMID 16979624]; PRKAR1A (IntAct/BioGRID) [PMID 31980649]; PRKCZ (IntAct/BioGRID) [PMID 31980649]; PRNP (BioGRID) [PMID 36543142]; PRSS37 (BioGRID) [PMID 33961781]; PSG8 (IntAct/BioGRID) [PMID 28514442, 33961781]; RAC1 (IntAct/BioGRID) [PMID 31871319, 31980649]; RAC2 (BioGRID) [PMID 31871319]; RAC3 (BioGRID) [PMID 31871319]; REN (BioGRID) [PMID 33961781]; RET (BioGRID) [PMID 32062451]; RHOA (IntAct/BioGRID) [PMID 31871319, 31980649]; RHOB (BioGRID) [PMID 31871319]; RHOC (BioGRID) [PMID 31871319]; RHOF (BioGRID) [PMID 31871319].
FAT1 interacts with RHOG (BioGRID) [PMID 31871319]; RHOJ (BioGRID) [PMID 31871319]; RHOQ (BioGRID) [PMID 31871319]; RPS6KA2 (IntAct/BioGRID) [PMID 25852190]; RRM2 (IntAct/BioGRID) [PMID 26186194, 28514442, 33961781]; SAR1B (BioGRID) [PMID 35844135]; SH3RF1 (BioGRID) [PMID 28129444]; SIRT6 (IntAct/BioGRID) [PMID 28514442]; SLAMF1 (IntAct/BioGRID) [PMID 28514442]; SORBS2 (BioGRID) [PMID 28129444]; SP1 (IntAct/BioGRID) [PMID 35140242]; SPSB4 (BioGRID) [PMID 33961781]; ST8SIA4 (IntAct/BioGRID) [PMID 28514442, 33961781]; SUSD4 (BioGRID) [PMID 26186194]; TAFAZZIN (BioGRID) [PMID 26186194]; TGOLN2 (BioGRID) [PMID 35696571]; TMEM106B (BioGRID) [PMID 33545068]; TMPRSS4 (BioGRID) [PMID 34709727]; TOP3B (BioGRID) [PMID 35748872]; TRAC (BioGRID) [PMID 26186194]; TRAF4 (BioGRID) [PMID 28129444]; TRIM14 (BioGRID) [PMID 29053956]; TRIM66 (BioGRID) [PMID 31753913]; UBC (BioGRID) [PMID 23314748]; UCN3 (BioGRID) [PMID 33961781].
FAT1 interacts with VASP (BioGRID) [PMID 15148305]; VEGFB (BioGRID) [PMID 26186194]; VIRMA (BioGRID) [PMID 29507755]; XAGE1A (IntAct/BioGRID) [PMID 28514442]; XAGE1B (IntAct/BioGRID) [PMID 28514442]; ZRANB1 (BioGRID) [PMID 35944360].